GO term: IscS-TusA complex
Species: Escherichia coli K-12
Database: Gene Ontology annotations
Description: A heterotetrameric protein complex involved in the sulfur-relay system required for 2-thiolation of 5-methylaminomethyl-2-thiouridine (mnm5s2U) at tRNA wobble positions. In E. coli it consists of a central IscS dimer with the two TusA protomers bound to one of the IscS units each via persulfide (-SSH) groups.
Identifier: GO:1990329
Parent terms: is a L-cysteine desulfurase complex
Aspect: cellular component
Evidence codes: IPI physical interaction

Genes annotated directly (2):
- tusA (sulfur transfer protein TusA): part of, IPI PMID:16387657
- iscS (cysteine desulfurase IscS): part of, IPI PMID:16387657
